Transcription factor: ZIM3 (zinc finger imprinted 3)
Species: Homo sapiens
Database: ChEA3 tissue library, muscle
Content: genes co-expressed with the factor in samples of this tissue

Co-expressed genes (300):
NLRP4, FRG2, CLEC17A, CTD-2325A15.3, FRG2B, FAM90A28P, HNRNPCL2, PRAMEF15, PRAMEF28P, TRIM51, RP11-60C6.5, PRAMEF8, TRIM53CP, TRIM51BP, TRIM51DP, DNTT, TRIM48, RFPL4B, TRIM51HP, CTB-25J19.1, PRAMEF20, RPL7P35, PRAMEF14, SLC34A2, TRIM49B,
MBD3L5, TRIM43B, ZSCAN4, RP11-60C6.8, RP11-60C6.6, PRAMEF33, RP11-432M8.13, RP11-432M8.2, ZSCAN5DP, PRR23D1, PRAMEF5, CCNA1, RP11-432M8.8, PRAMEF26, TRIM43CP, RP11-432M8.17, NT5C1B-RDH14, RP11-554D14.4, RP11-366M4.8, AC073135.3, TRIM53BP, RP11-321E2.13, TRIM43, PRAMEF1, RFPL2,
PRAMEF36P, PSPN, CTC-512J14.5, ZNF705EP, RP11-432M8.11, ZSCAN5C, MBD3L2, TPRX1, RP11-366M4.14, KDM4E, PRAMEF12, PRR23D2, PRAMEF6, RP11-56P9.11, PNP, KLF18, HNRNPCL1, FAM90A27P, TRIM49C, PRAMEF9, HNRNPCL3, FRG2EP, KHDC1L, SSU72L4, PRAMEF11,
RP11-321E2.6, SIAH1, TRIM51CP, TRIM64, DUXA, RP11-735A19.2, PRAMEF25, TRIM51G, NEUROG2, TRIM51FP, PRSS58, RFPL1, ZSCAN5B, NT5C1B, RP11-432M8.9, KHDC1P1, LEUTX, AC004870.5, TPRX2, TRIM64FP, ZNF280A, SSU72L5, PRAMEF17, MBD3L3, RP11-707M1.9,
TRIM53AP, RP11-265D19.6, PRAMEF10, TRIM64B, ZNF217, DPPA3, RP11-313I2.10, RP11-123G9.1, FAM90A25P, ZNF705A, ALYREF, RP11-506B6.7, PRAMEF13, FRG2C, C1DP2, CTC-360J11.5, FAM90A2P, SNAI1P1, RP11-56P9.4, RBBP6, TRIM51EP, SSU72L2, TAF4B, KRT19P1, PRAMEF22,
ALPG, PRAMEF7, PRELID3BP4, AC073135.2, PRAMEF30P, CTD-2132H18.5, NXF1, ATP5PBP3, TRIM49D1, TFIP11, PRAMEF18, RP11-257K9.8, ZNF551, PRELID3BP6, ZNF296, ZNF705G, RP11-1217F2.22, RP11-366M4.19, KLF17, RP11-321E2.5, USP29, STARP1, PRAMEF2, RFPL3S, DBR1,
FOXR1, TRIM49D2, DEFB119, ZNF679, C1DP3, RP11-72M10.5, PRAMEF27, RP11-63E5.1, SPANXN3, RP11-321E2.11, RP11-738O11.9, B3GALNT2P1, TRIM60, RP11-321E2.10, RP11-440D17.5, FAM90A17, TRIM64EP, RP11-360K13.2, PRAMEF4, CTC-360J11.6, ZNF735, USP17L7, RP11-107P7.1, RP11-471N19.1, ZNF705D,
PRAMEF32P, RP11-219H23.2, FAM90A23, RFPL3, RP11-351I21.7, RP11-313I2.7, RP11-88I21.1, C1DP4, RP11-440D17.1, ATP5PBP7, ZNF214, GTF2F1, RP11-10F11.3, CT476828.11, CT476828.22, AC084121.17, MAP2K4P1, RP11-432M8.19, KRT8P50, ZNHIT6, AL008723.1, CTB-14A14.2, PTP4A1, BRDTP1, ODC1,
FAM90A10, EOMES, HMGB3P23, TRIM49, USP17L8, RP11-357K9.2, FAM90A24, PRR20C, RBMXP4, FRG2FP, SRSF8, SPTY2D1, SSU72L6, USP17L2, RP11-1236K1.8, RFPL4A, SNIP1, INSM1, PRAMEF35P, AC018892.8, RP11-432M8.12, CTC-287O8.1, PHB1P11, RP11-365H23.1, PRAMEF31P,
BHLHE22, RP11-163O19.16, AC009237.4, FOXO1B, UBTFL7, OR2W6P, H1-6, RP11-432M8.3, RP11-456P18.2, BECN2, FAM90A12, DUSP21, DUXB, AL031601.4, FAM90A13, PRR20A, PRR20B, PRR20D, PRR20E, PRAMEF34P, PRR4, RP11-72M10.8, RP11-1195F20.7, CKBP1, PRELID3BP7,
RFPL4AL1, SPAG11A, ARC, CCR8, UBTFL6, GAPT, RP11-292I17.1, SPMAP2, TRIM64DP, OR2B6, UTS2, AP000648.3, RP11-435F17.3, CTR9, SPANXN5, EEF1A1P36, FAHD2P1, OR10H1, KHDC1, TRIM36, UBTFL1, UBTFL5, YTHDC1, NFYA, KLHL15,
ALG1L15P, RP1-102E24.6, PIGHP1, FAM218A, RP11-466J24.1, SETP21, SLC10A4, TRIM64C, RP11-314N2.2, RP11-72M10.2, NUP58P1, TRPC5OS, RP1-131F15.2, EMBP1, TAS2R2, RP11-707M1.1, RP11-358N4.6, SYNJ1, RP11-404J24.1, ACTG1P22, DPPA3P2, DHX8, RP11-432M8.16, MED26, FAM90A9
